Gene list: Endothelial Cell Vein Mouse
Species: Mus musculus
Database: Enrichr library CellMarker 2024
Set type: marker genes of a cell type
Resource: http://bio-bigdata.hrbmu.edu.cn/CellMarker/

Genes (13):
- Ca4 (carbonic anhydrase 4)
- Cldn5 (claudin 5)
- Dab2 (disabled 2, mitogen-responsive phosphoprotein)
- Efnb2 (ephrin B2)
- Ephb4 (Eph receptor B4)
- Hdac9 (histone deacetylase 9)
- Nell2 (NEL-like 2)
- Nr2f2 (nuclear receptor subfamily 2, group F, member 2)
- Prss23 (serine protease 23)
- Ptgs1 (prostaglandin-endoperoxide synthase 1)
- Rgs5 (regulator of G-protein signaling 5)
- Selp (selectin, platelet)
- Vwf (Von Willebrand factor)
